Organism: Canis lupus familiaris
Source: Gene Ontology annotations
Aspect: molecular function
Evidence codes: IBA biological aspect of ancestor; IEA electronic annotation

Genes annotated directly (1):
- FCGRT (Fc gamma receptor and transporter): enables, IBA; IEA

Genes annotated directly: enables, IBA (5):
P18466, DLA-79, DLA88, A0A8I3NRG2, DLA-12

GO term: beta-2-microglobulin binding
Binding to beta-2-microglobulin.
Identifier: GO:0030881
Parent terms: is a protein binding
